mitochondrial mRNA catabolic process
Xenopus tropicalis, Gene Ontology annotations

The chemical reactions and pathways resulting in the breakdown of mRNA transcribed from the mitochondrial genome and occurring in the mitochondrion.

Identifier: GO:0000958
Parent terms: is a mitochondrial RNA catabolic process; is a mRNA catabolic process
Aspect: biological process
Evidence codes: IBA biological aspect of ancestor; IEA electronic annotation

Genes annotated directly (1):
- pnpt1 (polyribonucleotide nucleotidyltransferase 1): acts upstream of or within, IEA | involved in, IBA
